Organism: Homo sapiens
Source: Enrichr library Rummagene signatures
Set type: gene sets mined from supplementary tables of open-access papers
Resource: https://rummagene.com/

Labelled up (210):
VWCE PCDHA1 SMIM29 GALNT2 PCDHA8 CLEC3B PSG6 GALNT1 MFRP LRG1 TWSG1 OLFM2 TFPI EPDR1 PCDHA6 SMPD1 LAMC2 ULBP3 LYNX1 TUB PRSS57 PSG1 ADAMTS14 SPP1 TXN
PF4V1 MMP25 LIPG PSG7 CXCL5 LYNX1-SLURP2 TNXA TLL2 FAM180A MANF TNFRSF25 CEACAM6 GGH ENTPD6 NXPH3 IGIP GAL PRSS12 IL33 PLA2R1 CXCL14 GHR CLU BDNF MMP9
TINAGL1 SRGN CEMIP C1QTNF1 IL17RA FJX1 ITM2B NUCB1 MATN2 PRSS1 PAM CST6 LGALS1 ADAM9 LNPEP NAMPT CPZ GREM1 COL18A1 GSN BMPER ARSJ SEMA3A FAM20C IFI30
TFPI2 DAG1 PRB4 FOLR2 SCG2 F3 SDCBP GAS6 SERPINE2 EMCN TAFA5 EGFL7 CES4A CPXM1 PSG8 LAMA3 PCDHA10 PRB2 WNT5B PRB3 ISM1 NTN4 CDCP1 PRH2 PENK
OLFM1 ULBP1 CRIM1 A2M IL17D IL17RE RSPO3 PDCD1LG2 SFRP1 CHI3L1 VGF GDF5 ST3GAL4 SECTM1 NDFIP1 NPTX2 STC2 ANGPTL4 EPGN LY6K OXT GDF11 DDR1 CEACAM5 LRP8
CALU ENDOD1 CCBE1 ULBP2 PSG9 SCUBE3 ADAM23 ADAMTS5 FAM3C HHIPL1 TSKU CXCL6 BTD FGF5 PLXNB1 SERPINI1 HBEGF FUCA2 ADAMTSL1 CD63 SPINT1 ADAMTS4 CCL24 PSG4 COMP
A1BG PRSS3 CEACAM7 LOXL4 TNXB PSG3 STC1 DPP4 MMRN2 F10 CRELD2 CEACAM1 HYAL3 SEMA3F DHRS13 PCOLCE2 CD14 BCHE LGI2 PLA2G15 FOLR3 PF4 PRSS3P2 FGF1 NOG
CD59 GPX3 PRB1 PRSS2 GPC1 LGALS9C BMP2 NBL1 VEGFC TGFA SCG5 EDN1 C2CD2 IL7R MICOS10-NBL1 C1QTNF5 CGREF1 PRH1 SPON1 ABHD17B CEACAM21 LGALS9 NDNF LGALS9B ABHD17A
EMILIN1 GNAS CGA MUC13 PRADC1 PAPPA SPON2 S100A9 CLEC11A ISG15

Gene set: PMC5895844-41514 2018 23 MOESM4 ESM.xlsx-identification Of SASP factors-SIPS Vs Q Up And Not SASP Factors And Secreted Keyword Secreted KW-0964 Under DAVID
Study: PMC5895844
